Organism: Caenorhabditis elegans
Source: Alliance of Genome Resources disease annotations
Evidence codes: IEA electronic annotation

Associated genes (1):
- cdf-1 (Cation diffusion facilitator family protein 1;Zinc transporter 1): implicated via orthology, IEA based on SLC30A10 (Hsa)

Disease: hypermanganesemia with dystonia 1
A hypermanganesemia with dystonia that is characterized by increased serum manganese, motor neurodegeneration with extrapyramidal features, polycythemia, and hepatic dysfunction and has material basis in homozygous mutation in the SLC30A10 gene on chromosome 1q41.
Identifier: DOID:0080536
Synonyms: dystonia-parkinsonism, hypermanganesemia, polycythemia, and chronic liver disease; Hepatic Cirrhosis, Dystonia, Polycythaemia, and Hypermanganesaemia; Hepatic Cirrhosis, Dystonia, Polycythemia, and Hypermanganesemia; HMDPC; HMNDYT1; Hypermanganesemia with Dystonia, Polycythemia and Cirrhosis
Parent terms: is a hypermanganesemia with dystonia; is a liver cirrhosis; is a polycythemia
